endometrioid
Homo sapiens, Harmonizome dataset GeneRIF Biological Term Annotations

Set type: biological term
Association: gene-biological term associations from literature-supported statements describing functions of genes
Measurement: association by literature curation

Genes (155):
ACTN1 ALCAM ALDH1A1 APBA2 APC APOE AQP1 ARID1A ATF6 AURKA BAK1 BAX BCL2 BCL2L1 BIRC5 BRAF BRCA2 CA9 CALD1 CASP3 CCN1 CCNA2 CCND1 CCR1 CD40
CD44 CD80 CD86 CDC25B CDCP1 CDH1 CDKN1A CDKN1B CDKN2A CDX2 CLU CTCFL CTNNB1 CYP19A1 DDIT3 DENND1A DICER1 EGFR ENG EPHA2 ERBB2 ESR1 ESR2 ETV5 EZH2
EZR FAS FASLG FASN FGFR2 FLT1 FOXO1 FSCN1 GHRH GHRL GHSR H2AX HAS1 HAS2 HAS3 HCRTR2 HIF1A HMGA2 HNF1B HP HPSE HSPA5 HYAL1 HYAL2 IGF2BP3
IGFBP3 IL1R1 IL1R2 INHA INHBB INHBC IRF1 KDR KRAS KRT19 L1RE1 LGALS3 LHCGR LIMS1 MAP2K4 MIR100 MIR125B1 MIR125B2 MIR193A MIR199B MIR206 MIR22 MIR27A MIR370 MIR503
MIR99A MKI67 MLH1 MME MMP2 MMP9 MSH2 MSH6 MTOR MUC16 MUTYH NFE2L2 NKX2-1 NODAL OLFM4 PGR PIK3CA PKM PLXND1 PMS2 POLE PPP2R1A PTEN RASSF1 RPL22
RUNX1 RUNX3 S100A1 SCGB2A1 SEMA3E SERPINB11 SERPINB5 SLC22A16 SLC2A1 SLC7A5 SPEN STAT3 STK11 TERT TFF3 TGFBR2 TIMP3 TNFRSF10A TNFRSF10B TNFRSF10C TNFRSF10D TP53 TSPAN1 TWIST1 URI1
VEGFA WFDC2 WNT10A WT1 YY1
